Organism: Rattus norvegicus
Source: miRDB v6.0
Method: targets predicted by MirTarget, scored from 50 to 100; a score above 80 is most likely real

Predicted targets, score 80 to 90 (34):
- Apoo (apolipoprotein O)
- Bpnt2 (3'(2'), 5'-bisphosphate nucleotidase 2)
- Capzb (capping actin protein of muscle Z-line subunit beta)
- Cltc (clathrin heavy chain)
- Cyb561d2 (cytochrome b561 family, member D2)
- Dscaml1 (DS cell adhesion molecule-like 1)
- Dyrk3 (dual specificity tyrosine phosphorylation regulated kinase 3)
- Ehmt1 (euchromatic histone lysine methyltransferase 1)
- Frmd6 (FERM domain containing 6)
- Gabbr2 (gamma-aminobutyric acid type B receptor subunit 2)
- Gfra2 (GDNF family receptor alpha 2)
- Gphn (gephyrin)
- Gzf1 (GDNF-inducible zinc finger protein 1)
- Il13ra1 (interleukin 13 receptor subunit alpha 1)
- Khdrbs1 (KH RNA binding domain containing, signal transduction associated 1)
- Ldlrap1 (low density lipoprotein receptor adaptor protein 1)
- Nedd4l (NEDD4 like E3 ubiquitin protein ligase)
- Nfat5 (nuclear factor of activated T-cells 5)
- Pik3c2a (phosphatidylinositol-4-phosphate 3-kinase, catalytic subunit type 2 alpha)
- Rims1 (regulating synaptic membrane exocytosis 1)
- Rsrp1 (arginine and serine rich protein 1)
- Shisa7 (shisa family member 7)
- Slc2a1 (solute carrier family 2 member 1)
- Smad1 (SMAD family member 1)
- Sox9 (SRY-box transcription factor 9)
- Spata25 (spermatogenesis associated 25)
- Spock3 (SPARC/osteonectin, cwcv and kazal like domains proteoglycan 3)
- St6galnac5 (ST6 N-acetylgalactosaminide alpha-2,6-sialyltransferase 5)
- Steap2 (STEAP2 metalloreductase)
- Tank (TRAF family member-associated NFKB activator)
- Tgfb3 (transforming growth factor, beta 3)
- Trpm7 (transient receptor potential cation channel, subfamily M, member 7)
- Usp42 (ubiquitin specific peptidase 42)
- Zcchc2 (zinc finger CCHC-type containing 2)

Predicted targets, score 90 to 100 (17):
Usp16, Dcdc2a, Dapk1, Hoxc4, Jkamp, Mitf, Siglec1, Pou3f2, Psma3, Snrpf, Gins1, Gria2, Phlpp1, Pcdh18, Faxc, Sall3, Lrp2

microRNA: rno-miR-632
